GZF1 (GDNF inducible zinc finger protein 1)
Homo sapiens, ChEA3 tissue library, ovary

Content: genes co-expressed with the factor in samples of this tissue

Co-expressed genes (300):
VPS26BP1 RPL23AP74 UPF3AP2 RP11-671E7.1 MTCO3P31 RP11-249L12.1 LRRC34P1 CEACAMP6 AC006195.2 RP11-622C24.1 RP11-986E7.2 KRTAP21-4P STARP1 IMMTP1 EIF4BP6 RP11-184I16.3 PRSS41 HNRNPCP1 SYNDIG1L RP1-224A6.8 RP11-409K15.1 LIPT1P1 RP11-106E7.1 DBF4P1 ATP6AP1L
AK2P2 CCDC42 C3orf85 MESTP3 RP11-62C3.8 EIF4BP3 RPEP3 RPL31P60 GSTM3P2 CISH ELL2P1 RP1-168P16.3 GAPDHP15 TXLNB IMP3P2 LIPE H3C9P RP11-155G15.3 CTA-963H5.5 HLA-J RP11-420K14.6 RPL7P52 WHAMMP2 RP11-556O9.4 CCDC28A
PTTG3P CRYZP1 BRI3BPP1 ACKR2 VDAC1P1 RP11-578F21.4 GLUD1P3 AC005033.6 ALDH7A1P1 RPL7P49 ZFP69B RP11-524L6.2 PTP4A2 RPS27P25 RP11-311D14.1 HSP90AA4P GUCA1A SESN1 AC018638.1 RP3-468K18.7 RP11-440J4.2 RS1 RP11-62E14.2 AKAP3 CTD-3105H18.14
PROB1 GPR149 SPATA32 ZNF732 SRP72P2 OR2L1P AC007256.5 RP11-8H2.1 MPRIPP1 RP11-325P15.2 ZC3H10 ZIC3 MTCO1P28 PDZPH1P POLI LL0XNC01-221F2.2 KCTD16 ENTR1P2 CDK3 RP11-606M12.1 KRT18P60 RP11-126O22.9 EEF1A1P25 RP13-644M16.1 THUMPD1P1
FTMT CD226 RPL23AP7 RP11-454P7.3 RPL4P6 BNIP3P39 OR5P3 TMEM14DP RP11-1415C14.4 RP11-244F12.1 ADAD2 DENND10P1 KIAA1614 LRRC37A6P RP1-274L7.4 CTD-2033D24.2 GRK7 TRGV2 PTGES3L AL023875.1 SREK1 XKRX RP11-640M9.4 AC002429.5 NPM1P30
NKAIN3 TBL1Y MTND1P10 AL590235.1 RP11-369K16.1 ZNF286B AC002069.5 PPP4R1L HNRNPA1P72 ZNF774 LDHAL6FP PRDX2P3 CYP2F1 RP11-77K12.5 RBBP4P2 RP13-104F24.1 AC004158.1 RP11-436M15.1 YBX1P2 ASB14 RP11-391L3.5 RP11-134E15.2 BLACE RP11-402J7.2 SPINK4
CRACD MILR1 RUSC1 STAT6 AC109829.2 PPFIA4 LHFPL4 RP11-1319K7.1 RP11-195E2.2 BDP1P PPIAP13 CGREF1 FKRP ZNF442 NR2E3 PLPP4 TRIM24 USP42 COLEC12 AC017081.1 AC017081.3 RP4-635E18.9 NDUFAF7 HTATSF1P1 RP11-483E23.2
AL136097.1 AC109486.1 TMC2 RP11-142C4.5 USP36 RPS10P14 MTRF1LP2 MARCHF8 CTD-2514C3.1 CFAP91 AC243945.1 IFT70A GNAQP1 AC006042.8 TIMM23B AC108925.1 KRT18P32 RP11-101E3.5 TRAV13-2 RP11-753G20.2 RASSF6 NUP214 BCORP1 RP11-697N18.3 CYP4F24P
FBXL13 FRG1BP ZNF875 CMC2 CREG2 CCL14 SMARCB1 RP3-423B22.5 GATC LSM14A ARHGEF10 SLC22A25 ST20-MTHFS BDP1 MARK2P4 ZNF155 NUP98 RP11-467H10.1 RP11-815J4.6 RP11-6L6.2 GNRH1 GTF2IRD2P1 HYCC1 RP11-1264N5.1 CHMP4BP1
FHIT RP11-749H20.3 RRN3P3 NTAN1P2 ZNF19 RP11-526A4.1 ACTR3B NT5C3AP1 CTD-2006C1.10 SAPCD1 DNAI1 ZC3H4 TSPAN17 KCNRG RP11-136C24.3 HSD11B1L GAPDHP55 CACYBPP2 CXCL12 YPEL4 BRPF3 HOXD3 TPTEP1 CCIN CTAGE7P
PTPRB DHRS12 AC136616.2 HTRA4 RP4-593M8.1 FSD1L LLNLF-187D8.1 PPM1M HRK FBXO25 CACNA1E ZSCAN5DP RTN3P1 AC016142.1 AC104981.1 AL133335.1 CALM2P3 RP11-313M3.1 SERBP1P6 TRIM6 PPIG RPS11P6 ANKRD26P1 TTC6 CD101
JAG1 AC159540.14 AC066615.1 PEX7 RWDD4P2 GATAD2B ZNF610 ASTN1 AC004813.1 DCLK2 ORC1 SCLY KCNC4 CREB3L1 DPRX CRPPA SPIN2A SHROOM3 TRPM8 FAM227A RFLNA NTPCR ZNF521 SMARCAL1 SUDS3P1
